Organism: Gallus gallus
Source: Gene Ontology annotations
Aspect: molecular function
Evidence codes: IBA biological aspect of ancestor; IEA electronic annotation

Genes annotated directly (3):
- NAA15 (N(alpha)-acetyltransferase 15, NatA auxiliary subunit): enables, IBA
- NAA16 (N(alpha)-acetyltransferase 16, NatA auxiliary subunit): enables, IBA
- NAA25 (N(alpha)-acetyltransferase 25, NatB auxiliary subunit): enables, IBA

Genes annotated directly: enables, IEA (5):
- FNTB (farnesyltransferase, CAAX box, beta)
- BCAS3 (BCAS3, microtubule associated cell migration factor)
- PDCD5 (programmed cell death 5)
- BRPF1 (bromodomain and PHD finger containing 1)
- FNTA (farnesyltransferase, CAAX box, alpha)

GO term: acetyltransferase activator activity
Binds to and increases the activity of an acetyltransferase, an enzyme which catalyzes the transfer of an acetyl group to an acceptor molecule.
Identifier: GO:0010698
Synonyms: acetyltransferase stimulator activity
Parent terms: is a enzyme activator activity
